# foregut morphogenesis

Organism: Danio rerio
Source: ZFIN single-gene phenotypes, by affected structure or process
Aspect: biological process

The process in which the anatomical structures of the foregut are generated and organized.

Genes whose perturbation gives this phenotype (1):
- cdx4 (caudal type homeobox 4): (disrupted) cdx4<hi2188aTg/hi2188aTg> ZDB-PUB-080226-20

Identifier: GO:0007440
Parent terms: is a anatomical structure morphogenesis; part of digestive tract morphogenesis
